GO term: negative regulation of interleukin-21 production
Species: Rattus norvegicus
Database: Gene Ontology annotations
Description: Any process that stops, prevents, or reduces the frequency, rate, or extent of interleukin-21 production.
Identifier: GO:0032705
Synonyms: down regulation of interleukin-21 production; down-regulation of interleukin-21 production; downregulation of interleukin-21 production
Parent terms: is a negative regulation of cytokine production; is a regulation of interleukin-21 production
Regulates: negatively regulates interleukin-21 production
Aspect: biological process
Evidence codes: ISO sequence orthology

Genes annotated directly: involved in, ISO (4):
Mir192, Mir21, Mir221, Mir222
